GO term: transferase activity, transferring alkyl or aryl (other than methyl) groups
Species: Candida albicans SC5314
Database: Gene Ontology annotations
Description: Catalysis of the transfer of an alkyl or aryl (but not methyl) group from one compound (donor) to another (acceptor).
Identifier: GO:0016765
Synonyms: transferase activity, transferring alkyl or aryl groups, other than methyl groups
Parent terms: is a transferase activity
Child terms with annotated genes: 6,7-dimethyl-8-ribityllumazine synthase activity (1); 3-deoxy-7-phosphoheptulonate synthase activity (2); 3-phosphoshikimate 1-carboxyvinyltransferase activity (1); O-acetylhomoserine aminocarboxypropyltransferase activity (1); cystathionine gamma-synthase activity (1); cysteine synthase activity (2); dihydropteroate synthase activity (1); glutathione transferase activity (9); hydroxymethylbilane synthase activity (1); methionine adenosyltransferase activity (1); prenyltransferase activity (14); riboflavin synthase activity (2); spermidine synthase activity (2); thiamine-phosphate diphosphorylase activity (1); deoxyhypusine synthase activity (1); tRNA dimethylallyltransferase activity (1); 2-(3-amino-3-carboxypropyl)histidine synthase activity (3)
Aspect: molecular function
Evidence codes: IEA electronic annotation

Genes annotated directly: enables, IEA (5):
ARO1, CAALFM_C502040WA, CAALFM_CR10600CA, NUS1, SRT1

Further genes annotated to more specific terms (37):
ARO3, ARO4, BET2, BET4, BTS1, CAALFM_C109390WA, CAALFM_C113330CA, CAALFM_C205840WA, CAALFM_C302180CA, CAALFM_C400490WA, CAALFM_C400690CA, CAALFM_C704210CA, CAALFM_CR00570WA, CDC43, ECM4, ERG20, ERG9, FOL1, GST1, GST2, GST3, GTT1, GTT11, GTT12, GTT13,
HEM3, MET15, RAM1, RAM2, RER2, RIB4, RIB5, SAM2, SPE3, STR2, THI6, URE2
